# PMC7945298 F8

Organism: Homo sapiens
Source: Enrichr library PFOCR Pathways 2023
Set type: genes read from a pathway figure of a published paper
Resource: https://pfocr.wikipathways.org/

Genes (53):
6430548M08RIK ABCA1 ANK1 ANKH ANKRD52 CAPN15 CCND1 CDKN1A CEP55 CERCAM CHAF1A CTSA DNMT1 DUSP2 E2F1 F3 FJX1 FRMD6 GDF11 GNS HIF1A HMGB3 JARID2 KIAA0513 KPNA2
LIMK1 MAP3K8 MIDN MMP2 MPDU1 NRIP3 NUFIP2 PAPPA PLAU PLXNA1 PTGFRN PTP4A1 RAP2C RB1 RRM2 SERPINE1 SKIL SLC22A23 SOX4 STK17B TBC1D2 TET3 TFAP2C TLCD3A TNFRSF21
TRIM29 VEGFA ZMAT3

Study: PMC7945298
